Organism: Caenorhabditis elegans
Source: WormBase phenotype annotations

Genes whose perturbation gives this phenotype (40):
- 21ur-15445 (ncRNA): (allele) WBPaper00029049
- apm-1 (MHD domain-containing protein): (RNAi) WBPaper00004278
- arx-2 (Actin-related protein 2): (RNAi) WBPaper00032282
- atf-6 (Transcription factor atf-6 homolog): (RNAi) WBPaper00026830
- bec-1 (Beclin homolog): (RNAi) WBPaper00028973
- bir-1 (Chromosomal passenger complex protein bir-1): (RNAi) WBPaper00005853
- bub-1 (Mitotic checkpoint serine/threonine-protein kinase bub-1): (allele) WBPaper00033465
- cgt-3 (Ceramide glucosyltransferase 3): (RNAi) WBPaper00032934
- elt-2 (Transcription factor elt-2): (RNAi) WBPaper00031196
- eps-8 (SAM domain-containing protein;SH3 domain-containing protein): (RNAi) WBPaper00024614
- erm-1 (Moesin/ezrin/radixin homolog 1): (RNAi) WBPaper00024261
- fah-1 (Fumarylacetoacetase): (RNAi) WBPaper00036083
- gcs-1 (Glutamate--cysteine ligase): (RNAi) WBPaper00006024
- gob-1 (Trehalose-phosphatase): (RNAi) WBPaper00026837
- hut-1 (UAA transporter): (RNAi) WBPaper00032977
- ifc-2 (IF rod domain-containing protein;Intermediate Filament, C;Intermediate filament protein ifc-2): (RNAi) WBPaper00031849
- let-363 (Target of rapamycin homolog): (RNAi) WBPaper00024423
- M117.3 (14-3-3 domain-containing protein): (RNAi) WBPaper00041129
- mac-1 (Protein mac-1): (RNAi) WBPaper00003523
- mdt-15 (Mediator of RNA polymerase II transcription subunit 15): (RNAi) WBPaper00027365
- nob-1 (Homeobox protein nob-1): (allele) WB:WBVar00054597
- odd-1 (Protein odd-skipped-related 1): (RNAi) WBPaper00006353
- odd-2 (Protein odd-skipped-related 2): (RNAi) WBPaper00006353
- par-5 (14-3-3 domain-containing protein;14-3-3-like protein 1): (RNAi) WBPaper00041129
- pbo-1 (EF-hand domain-containing protein): (allele) WBPaper00048801
- piga-1 (PIGA GPI anchor biosynthesis domain-containing protein): (allele) WBPaper00040722
- polg-1 (DNA-directed DNA polymerase): (RNAi) WBPaper00032530
- rab-10 (Ras-related protein Rab-10): (allele) WB:WBVar00144277
- ref-1 (Regulator of fusion ref-1): (RNAi) WBPaper00025235
- rnt-1 (Runt-related transcription factor rnt-1): (RNAi) WBPaper00005040
- rsp-1 (putative splicing factor, arginine/serine-rich 1): (RNAi) WBPaper00003988
- rsp-6 (putative splicing factor, arginine/serine-rich 6): (RNAi) WBPaper00003988
- tat-1 (Phospholipid-transporting ATPase tat-1): (allele) WBPaper00032283
- ten-1 (EGF-like domain-containing protein;Teneurin-1;Tox-GHH domain-containing protein): (RNAi) WBPaper00025239
- tra-1 (Sex-determining transformer protein 1): (allele) WB:WBVar00144277
- vha-8 (V-type proton ATPase subunit E): (RNAi) WBPaper00027625
- vps-45 (Vacuolar protein sorting-associated protein 45): (allele) WBPaper00029049
- wts-1 (Serine/threonine-protein kinase WARTS homolog): (allele) WBPaper00034726
- wve-1 (WH2 domain-containing protein;Wiskott-Aldrich syndrome protein family member): (RNAi) WBPaper00032282
- xbp-1 (X-box-binding protein 1): (RNAi) WBPaper00026830

Further genes annotated to more specific terms (142):
ptr-5, disl-2, chat-1, lmp-1, rbm-28, his-31, mett-10, cnx-1, grd-14, crt-1, skn-1, F02D8.1, ifa-1, C06A1.9, cdc-25.2, vps-37, icd-1, wrt-3, hog-1, qua-1, div-1, ufd-1, lin-48, ptr-1, pad-1,
rpl-10a, let-413, hgrs-1, mrpl-45, spp-5, ire-1, apb-3, ptr-21, fshr-1, rme-1, grd-7, pcs-1, lin-49, vit-4, pek-1, elo-3, epg-5, vit-5, glo-1, hsp-4, emb-5, ptr-3, grd-12, cad-1, pgp-2,
pyr-1, rabr-2, sem-4, cpl-1, cdc-48.2, emb-23, ptr-4, sec-8, amph-1, his-46, wrt-1, ptc-3, ptr-16, eif-2Balpha, gum-4, R12E2.11, peb-1, glp-1, glo-2, cap-2, F46H5.11, srpa-72, gum-5, F58E10.8, pkc-3,
syd-9, ptr-12, nmtn-1, Y71F9AL.12, emb-28, ptr-23, lin-59, ptr-8, daf-15, ptc-1, wht-2, rsr-1, rab-3, wrt-5, wrt-4, emb-22, his-56, pmt-1, cdc-48.1, ptr-18, dss-1, glo-3, ptr-20, wrt-6, grd-5,
sec-5, apm-3, arf-6, mep-1, exos-3, vit-3, nfyc-1, rpoa-49, eif-2gamma, grd-4, grd-13, ptr-2, end-1, his-60, glo-4, sand-1, C50H2.9, elt-7, his-64, grd-8, grd-10, grd-3, ptr-10, wrt-7, sams-1,
wrt-2, hmt-1, ptr-14, gum-3, ptr-11, ric-7, egl-38, wwp-1, ptr-13, umps-1, ptr-6, ptr-22, egl-5, mab-9, wrt-10, droe-4, rsr-2

Phenotype: intestinal morphology variant
Animals exhibit variations in the form, structure or composition of the chain of cuboidal cells which form a central lumen lined by microvilli that allow the passage of food, compared to control. Food passes from the posterior pharynx to the intestine where it is digested and then on to the rectum which processes the waste products for excretion (Wormatlas).
Identifier: WBPhenotype:0000710
Parent terms: is a alimentary system morphology variant; is a organ phenotype
Child terms with annotated genes: swollen intestinal lumen (11); intestinal cell morphology variant (37); hindgut morphology variant (8); intestinal vacuole (66); gut obstructed (10); intestinal degeneration (25)
